Organism: Homo sapiens
Source: Enrichr library Rummagene transcription factors
Set type: gene sets mined from supplementary tables of open-access papers
Resource: https://rummagene.com/

Genes (930):
PPL, AFAP1L1, FSTL1, RCAN1, TCF4, TMEM117, NLGN1, ZNF347, RUNX1, IQGAP2, CMKLR2, PNMA8A, IRAG1, CHST2, RARA, NETO1, TOX, NABP1, RASSF4, ADAMTS16, MFGE8, ETV4, KIF3B, MEF2C, KRT79,
PSD3, CRISPLD1, FNIP2, S100A13, EPAS1, HPCAL1, FAM13C, IGSF8, REPS2, YPEL2, SIGLEC10, BACH2, RNF220, SKAP2, MAP7D3, USB1, PTCH1, PSD4, IER5, DUSP23, FREM2, CUX1, TNFSF8, PIK3C2B, CHODL,
TRAM1, ARSI, ABHD12, DHRS3, TTC29, CADM4, ASB9, TMCC3, CARD19, GNGT1, GARRE1, ST8SIA6, DSC3, PTGFR, SERTAD2, WNK4, CDC14A, SLCO1A2, MGAT5B, PRKAG2, TEAD3, LSAMP, ADGRL1, EPN2, EPHA4,
EPHB4, HAS3, SLC26A8, PAPPA2, CEP57, ANKRD33B, KALRN, SNED1, TMEM200A, EEA1, TRIM9, LETM2, UPP2, SCARA3, DPY19L1, CPEB4, PRNP, WFDC13, KCTD12, NEDD4L, LRRC8A, KCNMB4, KCNQ3, SLC22A23, ALDH5A1,
MFAP2, CCL20, ST8SIA1, LOXL3, SPEG, SCNN1A, ITM2C, MAGI2, TRIOBP, SRPX2, WFDC3, PIP4K2A, TMEM135, CBFA2T3, TMEM132D, CD44, PDLIM2, ASXL3, COL4A6, FOXL2, ZNF395, SKIL, SNAPC1, GRID2, SGIP1,
NATD1, COL24A1, RAB3IP, PEAK1, KCTD8, ZNF469, SIGLEC16, EPB41L5, GREM1, TMEM121, FLOT2, RBPMS2, AMPH, PRH2, PRB4, PCOLCE2, SNX18, PDZRN3, KANK2, ELOVL6, LMO4, ANAPC13, ALS2CL, ADAMTSL2, SDC1,
JAG1, CDH24, VCAN, SEPTIN5, PHKA1, GLIPR2, CALN1, FRMD5, JPH2, SLC43A2, CEACAM5, FAM241B, STK17B, DAAM2, FGFR3, CAV2, ADGRF4, RAPH1, SORBS1, ANXA5, MYO1B, CBLB, SLC38A2, CUBN, EPB41,
PCDH18, VWDE, PRSS23, FMNL2, MOCS1, CLDN1, THSD7A, ELMO1, PSG1, PKIA, SIPA1L2, PPP1R13B, PTPRK, LAMC2, SERINC3, TAFA2, DNAAF9, IGFN1, WFS1, MYO1E, SLIT2, KLF5, VEGFD, MMP2, RGS12,
FAM117B, SERINC5, ABCC2, C2CD3, DIPK1A, SEMA3A, DENND2A, ETV1, PLPP4, USP12, CELSR2, BCAR3, DHCR24, F2RL1, SDC2, SKIDA1, GPR39, EXOC3L4, NPTX1, PYROXD2, PDE3A, RFLNB, SLC2A12, ACOXL, COL14A1,
ZBTB46, PSTPIP2, SLFN5, PRR7, CAVIN3, PRKCA, DOCK10, TNXA, ALDH3A2, RGS7, RBPMS, ANKS1B, RYR2, HSP90AA4P, PEX5L, DCDC2, KCNF1, ITGA2, CASTOR3P, SSX5, DGKG, WFDC10A, LRP1B, LAMA4, ARL14EPL,
PITX1, TRIB2, TRHDE, IPMK, ARRB1, PDLIM1, SLC2A5, PRR5L, ITGA11, BTBD16, SLC6A15, CCIN, LHX2, ADGRG6, COL8A1, CDH8, EIF5A2, EDNRA, DIPK1B, LPAR3, NAV3, SOX18, CTSC, CDC14B, PAK3,
OSBPL5, NTNG1, HMGA1, ENAH, CPNE2, ADRA1B, IL17RA, TENT5B, ARL6IP6, VEPH1, LRP8, SATB2, TNFRSF25, TMEM45A, GARIN5A, DUSP10, ZNF319, TPST2, SUSD6, MN1, STMN1, ACSS1, DOCK9, C1QTNF1, PPFIA2,
BPI, PRB2, KHDRBS3, UCN2, MDGA1, TAGLN2, MARK1, ABCG2, SPATA6L, GLIS3, LAYN, NR5A2, DZIP1L, CEACAM6, SSX3, DUSP8, CDH12, IGFBP4, CBX2, P3H2, CASP5, HMGN3, ATP13A2, ARVCF, ADAMTS5,
ATP2A1, NXN, TMEM156, NPEPPS, MYLK2, NTNG2, WNT16, E2F2, CACNA1C, P2RX6, TMEM171, PEAR1, RALGDS, CNST, CAPN12, SPTBN2, EPB41L4B, ARSK, CAMK2B, SSX9P, SSX7, COL4A1, PYGL, TNIK, EBF2,
SPRED1, RAB11FIP1, ALDH3B1, ACTN1, NCAM2, PDE4D, CNTNAP3B, SHROOM2, GNG11, PDK2, GOLGA7B, POU3F2, ARHGAP22, BMERB1, NELL2, ADAM8, SEC14L5, PLAGL1, DDIT4, DNM3, VGLL3, OSBPL6, MAT2A, RAB27B, GSE1,
FRMPD4, NQO1, USP11, SLC1A7, PCDH17, ADGRB2, FRMPD3, IL31RA, PDE1C, ZFHX4, CD200, TOX2, HDAC9, RTN4RL2, NMT2, MYADM, LRP5, EMC10, SPINT2, FOXS1, PLAT, FIBCD1, F2R, CLCN4, FIGNL1,
LINGO2, FAT4, CLSTN2, PRRX1, COL27A1, PSG7, ITGA2B, DNAH1, GAD1, FZD1, CDHR3, TAF1D, RICTOR, FIGN, MMP15, ARHGAP26, CASP4, ANO2, OLFML2A, PLCH2, ZIC1, GPR153, TNXB, ZNF608, ANK3,
SH3RF3, SLC9A7, FAM241A, CNTN1, FERMT2, KSR1, ODF2L, ARID5B, RAI14, CIC, PPARD, BCAS3, TTC6, SSX4, SAMD3, PPM1H, IL1RAP, LFNG, CDK18, CLDN18, STAT5B, CNTN6, SINHCAF, FBLN1, GRID1,
MYRFL, EPHB2, ABHD5, TMEM8B, PDE2A, EBPL, TBC1D9, ARHGEF33, NEURL1B, PARD6B, ERFE, TMEM108, ARHGAP6, LGALS9C, MMP16, ANGPT1, GPX3, ZSWIM4, CCNG1, BID, MMD, MB21D2, GRM5, CMTM3, NFIA,
IGF2BP3, ASPH, KCNJ6, ARPP21, RSPO2, TLE1, PCDH15, PSG4, LYPD1, ADAMTS14, PTPN13, CALD1, MPP2, NEK10, SYNJ2, CLMN, FMNL3, HLF, IFI44L, CASTOR2, DAB2IP, CCSER1, TLE4, PRB3, SDHAF1,
KRT15, PPARG, SAMSN1, TMEM158, SLC6A9, DHRS2, TENT5C, DNM1, GPLD1, ADGRA3, ALDH1A3, TBC1D8, CTNND2, FNBP1, ADCY3, ROBO2, COL11A1, ADGRL2, SSX8P, RECK, HMCN1, HDAC4, SLC8A1, PSG8, AP1S2,
TUFT1, GCKR, TTPAL, PSG6, SSX2B, SLC12A8, RHEBL1, HPS5, UBN1, SYT1, FGD4, SNAI1, KCNIP4, MID1, SNCA, TPRG1, SFRP1, SHANK3, FAM110A, GFRA1, TMEM131, WFDC10B, PITPNM3, NEBL, ACOT11,
CREB3L1, STX1A, DQX1, MAP2K6, MPP7, ANTXRL, GGT7, KLHL4, SLC44A5, OSTN, LZTS3, HIP1R, CDON, LRRFIP2, ADA, GLDC, SIX1, SSH1, CDH13, NUDT4, TRAK1, CYP24A1, MVB12B, SLC28A3, WWC1,
SYT16, CDCP1, DNAH6, ATP13A3, LPIN1, AGTR1, GLCCI1, PKIG, SIGLEC6, GBP3, ERRFI1, CNTNAP3C, FGF14, NPR3, MYH15, SERINC2, ISG15, ANTXR2, CXCL16, SLC45A4, MFSD2A, OSBPL10, SSX4B, DKK3, M1AP,
HSP90AA1, KCTD1, PFKFB4, EPB41L4A, ERBB3, USP47, SUSD2, SACK1D, STN1, NHS, PAG1, CTSZ, SHISAL1, PHF21A, NXF3, LGALS9, SYNDIG1, GFPT2, WTIP, KCNS3, ZNF665, ZNF160, ZBTB10, FBLIM1, PAX6,
RGMB, NBEA, TGFA, IQSEC2, CNGB1, FHL3, LIMK1, PTK2, ANKRD29, IL1A, OBSCN, LGALS9B, ANXA10, LDLRAP1, BCL9, ADAM23, MITF, SLC19A2, KCND1, TRAPPC9, LHFPL1, GBP2, FGF1, NUDT10, BCL2,
STEAP2, SLC20A1, CPE, CPNE5, FOXP4, SHC4, NUAK1, CFAP70, CRISPLD2, DNAH2, GNG4, SYTL4, TMEM71, GLUL, LTBP3, UBL3, FRMD4B, TNFAIP8, GRHL1, TNIP1, PSG3, TRMT44, SLC8B1, LMO7, GLIS1,
CNTNAP3, GRM1, SLC45A1, GRIN2B, ALPK2, DTX2, GRIN2A, SNTG1, DNAI3, NDST3, ADCY2, GBP1, MECOM, LPCAT2, DISP1, MMP11, KLHL29, GLP2R, RAB3B, FBLN2, LRIG1, GDPD5, DOCK11, UCP2, DIXDC1,
LITAF, FHL1, DPP4, MOK, ELOVL5, RGS17, IRF2BPL, CITED2, NAALADL2, EEF1A2, SOCS6, LAMA1, ARAP2, MYLK, ATXN1, GATA6, MTCL2, MICAL2, COL4A2, C1QTNF2, ZNF880, LIMD1, SESTD1, SORBS3, SPRY1,
ACP6, CD33, GXYLT2, CACNB4, BCL2L1, TGFBR3, SSX1, AIF1L, IL6ST, VEGFC, ACSF2, PRKG1, PDP1, BEND7, MYBL2, KLHL42, MUC1, CASZ1, MYOM2, ITGA4, TRPM3, SPATA7, ITPRID1, TINAGL1, CHMP4B,
TNFAIP1, ADGRL4, PDGFC, SLC12A4, SHTN1, HTR7, AMOTL1, NR3C1, CEACAM7, ZDHHC3, CELSR1, CHST7, RHBDL3, TNFRSF1B, KIF17, HYCC1, PCDH10, PEG10, COL7A1, INAVA, RFTN1, TMEM59L, ARHGEF17, CEACAM1, PLEKHG5,
SLCO4A1, SLC10A7, CACNB2, FMN1, MAP4K3, PHGDH, ADGRV1, SERTAD4, NUDT11, NRP1, ATP6V0A1, SSH3, ANK1, SPRED3, ZEB1, HHIP, SHANK2, PAPPA, BMP1, SEPTIN11, CERKL, PDP2, RTL6, CHMP4BP1, DCLK2,
AMOTL2, LZTS1, CCDC148, SNAI2, SERPINB7, PRAG1, SH2D6, F3, PKDCC, CA3, RELL1, ADAM12, MEX3A, GMPR, PRH1, PHKG1, TEF, SMOX, SLC36A4, SEL1L3, PGAP1, SLC39A10, PPP1R17, ESRRG, CRYBG2,
GFOD1, PDE7B, SLCO3A1, CHD3, CRACD, ADGRL3, IL1B, CCDC50, ITGB8, TBC1D2B, LAMA3, MAST4, SIGLEC11, CTTNBP2, EML1, ICOSLG, GALNT7, MGAT4B, DNAJC6, SOCS5, SSX6P, SETX, RBP7, PDGFD, RTN1,
PDGFB, ADAMTS3, NRG2, TMEM232, DYRK2, IRS1, NHSL3, DPYSL3, KIFC3, PTPRB, SPINT4, PAMR1, FAT1, ARHGAP44, TMC2, PAWR, PPME1, PHF2, NHSL1, OSTC, NLRP10, FRMD4A, SAMD11, CYTH3, MLLT10,
CDC14C, DAPK1, PLEKHA2, DGKI, CAST, SPOCK3, PADI1, SSX2, JAM2, INTS6L, ANKRD55, ARHGEF3, DOK1, NRG1, ATP8B1, DRAM1, CDK14, CXXC4, MAPK10, IL1RAPL1, GPR3, ATP8A2, CTNNBIP1, SIGIRR, CAMK2A,
PTGFRN, FGF12, ID3, TLR4, NREP, PRB1, FLRT2, WNT5A, ETV5, ECT2L, TMC1, STK32A, TMEM178B, THBS1, TACC2, ISYNA1, IGSF10, P2RY1, LAMA5, SEMA3C, CHRM3, SLC41A2, OSGIN1, S100A10, DAPK2,
ABCA1, CD109, FAM107A, PSG9, KIAA1755

Set: PMC9305137-PATH-256-297-s005.xlsx-CIC Associated DE Genes IDH1-R-Unnamed 1 CIC
Study: PMC9305137
